PD231643
Homo sapiens, Probes & Drugs

Targets (4):
- ALDH1A1 (aldehyde dehydrogenase 1 family member A1): biochemical pActivity 4.65
- AMPC: biochemical pActivity 6.55
- LMNA (lamin A/C): biochemical pActivity 6.95
- MAPT (microtubule associated protein tau): biochemical pActivity 5.1
